# septin cytoskeleton organization

Organism: Sus scrofa
Source: Gene Ontology annotations
Aspect: biological process
Evidence codes: IEA electronic annotation

A process that is carried out at the cellular level which results in the assembly, arrangement of constituent parts, or disassembly of cytoskeletal structures comprising septin complexes and their associated proteins.

Genes annotated directly (1):
- LRCH3 (leucine rich repeats and calponin homology domain containing 3): involved in, IEA

Further genes annotated to more specific terms (1):
- RTKN (rhotekin)

Identifier: GO:0032185
Synonyms: septin cytoskeleton organisation
Parent terms: is a cytoskeleton organization
Child terms with annotated genes: septin ring organization (1)
